Organism: Homo sapiens
Source: ChEA3, ARCHS4 co-expression library
Content: the 300 genes whose expression follows the factor's most closely across public RNA-seq samples

Co-expressed genes (300):
MCL1, NUFIP2, FOSL2, VN1R28P, SMCR8, RANBP2, CLTC, NMTRS-TGA3-1, IGHD1-1, IGHD1-14, IGHD1-20, IGHD1-26, IGHD1-7, IGHD1OR15-1A, IGHD1OR15-1B, IGHD2-21, IGHD4-11, IGHD4-17, IGHD4-23, IGHD4-4, IGHD4OR15-4A, IGHD4OR15-4B, IGHD5-12, IGHD5-18, IGHD5-24,
IGHD5-5, IGHD5OR15-5A, IGHD5OR15-5B, IGHD6-13, IGHD6-19, IGHD6-25, IGHD6-6, IGHD7-27, IGHVIII-22-2, TRBD1, TRDD1, TRDD2, TRDD3, TRIM60P10Y, MEF2D, ELOCP4, IGHD3OR15-3A, IGHD3OR15-3B, KRTAP5-14P, ELOCP13, TSPY21P, YWHAEP2, MTND3P3, TSPY16P, ELOCP9,
IGHD2OR15-2A, IGHD2OR15-2B, PPP1R15B, CDY8P, TRIP12, ATXN1L, CUL1P1, WDR26, MTND3P20, EIF5, BLTP2, KDM2A, PURB, DDX3X, TRAPPC8, ELOCP10, ELOCP34, RLIM, IGKV2D-36, SRSF1, PPTC7, NOP9, UBQLN1, CANX, RAD23B,
SUPT6H, CRIPTOP1, FNDC7, WAPL, FAM168B, SEC61A1, MYO9B, SFPQ, BRK1P2, ETF1, GNA13, IGHVII-67-1, ACIN1, USP9YP24, MED13L, ZFP91, KDM5C, PRPF8, RELT, EIF3A, HYOU1, ATP11B, CSRNP1, RNF169, GPR107,
EIF4G1, RBM12, HNRNPL, YWHAG, G3BP2, TMEM170B, ATXN7L3, ELOCP17, RAB35, RBMY2UP, UBE2V1P7, CPSF7, ACTR2, BTG1, ITPRIP, SCAF8, SCOCP1, TRA2B, TNPO1, HNRNPU, PER1, RNF40, U2AF2, SF1, UBR5,
EIF4B, TAMALIN, IPO7, DHX9, SP3, RAPGEF1, DDB1, PPP1R9B, PPP3R1, KIF5B, KLF13, USP36, ANKRD52, OXSR1, HNRNPUL1, HNRNPK, LSM14B, LRRC59, TOPBP1, USP32, SUCO, BTBD1, HIPK1, ATP13A3, GSK3B,
AP1G1, MAFG, USP7, ZNF646, BRD2, CSDE1, UBTF, MTOR, FBRS, ARL5B, KPNB1, RIC1, PABPC4, LMNB1, PTPN11, KLHL15, TAOK2, GMEB2, UHMK1, ABHD17AP7, BRD1, FAM168A, WDR82, UBE2E1, PPP4R3A,
CDKN1B, NDUFA3, ZNF217, AP4E1, RPL3P7, UBE3C, INCENP, RBM15, PANK3, TSSK5P, ZDHHC5, GABARAPL1, NUP153, DNAJC13, ARFGEF2, TOMM20, ZNF331, TATDN2, UBC, CAPRIN1, PIP5K1A, GCN1, CNOT1, MTPN, PLEKHM2,
COX6A1, PRRC2A, HDLBP, NUP58, JOSD1, TRAPPC10, EIF4H, HIRA, ROMO1, AFF4, PPP1R15A, WDR81, GTF3C1, SMG5, YKT6, FUBP3, TM9SF3, DYNC1H1, DYNLL2, ZDHHC20, FEM1B, CCNT1, SP1, UGGT1, NDUFA13,
EIF2AK3, ARHGAP35, F2RL3, XPO1, POM121, MGAT5, NRAS, ELOCP11, ELOCP16, SNX18, NFE2L1, DYRK1A, CCAR2, TOMM70, DHX37, PATL1, CDK11B, CENPB, SERTAD2, HMGXB3, DOCK2, ISY1-RAB43, HUWE1, TADA2B, AGFG1,
INPPL1, LRPPRC, SRRT, ATF4, PDPK1, STT3B, KRTCAP2, UBR4, RC3H2, IP6K1, GANAB, PICALM, IER5, UPF1, GTF3C4, APH1A, CHPF2, ATP2A2, TKTL1, PTAR1, AP1B1, FAM120A, IGHV1OR16-2, HNRNPUL2-BSCL2, SF3A1,
ECPAS, PPIF, TCF20, TTC7A, EEF2, SND1, NACC2, CHMP4B, STAP2, GNB1, YBX1, RPS21P8, TRIO, CDC50A, COPS9, PRPF19, SLC30A1, ARHGEF2, MED13, KHNYN, ZNF384, IGHVII-49-1, AHCTF1, ESYT2, ZDHHC7

Transcription factor: GZF1 (GDNF inducible zinc finger protein 1)
